Organism: Mus musculus
Source: DIANA-TarBase v9

Targets supported by HITS-CLIP (1):
- Ash1l (ASH1 like histone lysine methyltransferase)

Targets supported by qCLASH (1):
- Tmem38b (transmembrane protein 38B)

microRNA: mmu-miR-669a-3p
